# negative regulation of toll-like receptor signaling pathway (GO:0034122)

Organism: Homo sapiens
Source: miEAA, GO Annotations indirect mature

microRNAs (231):
hsa-let-7a-5p, hsa-let-7b-5p, hsa-miR-100-5p, hsa-miR-101-3p, hsa-miR-106a-5p, hsa-miR-106b-5p, hsa-miR-1199-5p, hsa-miR-1228-3p, hsa-miR-122b-5p, hsa-miR-1233-5p, hsa-miR-124-3p, hsa-miR-1256, hsa-miR-1273h-5p, hsa-miR-1288-5p, hsa-miR-1297, hsa-miR-130b-3p, hsa-miR-130b-5p, hsa-miR-132-3p, hsa-miR-142-3p, hsa-miR-148a-3p, hsa-miR-148b-3p, hsa-miR-149-3p, hsa-miR-149-5p, hsa-miR-152-3p, hsa-miR-155-3p,
hsa-miR-16-5p, hsa-miR-17-5p, hsa-miR-1827, hsa-miR-183-5p, hsa-miR-185-5p, hsa-miR-18a-3p, hsa-miR-1910-3p, hsa-miR-1911-3p, hsa-miR-1913, hsa-miR-196a-5p, hsa-miR-197-3p, hsa-miR-19a-3p, hsa-miR-19b-3p, hsa-miR-203b-3p, hsa-miR-20a-5p, hsa-miR-20b-5p, hsa-miR-218-5p, hsa-miR-219a-1-3p, hsa-miR-219a-2-3p, hsa-miR-219b-3p, hsa-miR-24-3p, hsa-miR-2467-3p, hsa-miR-25-5p, hsa-miR-2681-5p, hsa-miR-26a-5p,
hsa-miR-26b-5p, hsa-miR-27a-3p, hsa-miR-27b-3p, hsa-miR-29a-3p, hsa-miR-29b-3p, hsa-miR-29c-3p, hsa-miR-3065-3p, hsa-miR-30a-5p, hsa-miR-30b-3p, hsa-miR-30b-5p, hsa-miR-30c-1-3p, hsa-miR-30c-2-3p, hsa-miR-30c-5p, hsa-miR-30d-5p, hsa-miR-30e-5p, hsa-miR-31-5p, hsa-miR-3122, hsa-miR-3125, hsa-miR-3127-3p, hsa-miR-3163, hsa-miR-3178, hsa-miR-3187-3p, hsa-miR-3197, hsa-miR-324-3p, hsa-miR-335-5p,
hsa-miR-3612, hsa-miR-3646, hsa-miR-3662, hsa-miR-3663-5p, hsa-miR-3667-3p, hsa-miR-3675-5p, hsa-miR-3689a-3p, hsa-miR-3689b-3p, hsa-miR-3689c, hsa-miR-377-5p, hsa-miR-378a-5p, hsa-miR-383-3p, hsa-miR-3913-5p, hsa-miR-3916, hsa-miR-3929, hsa-miR-3937, hsa-miR-4255, hsa-miR-4257, hsa-miR-4272, hsa-miR-4282, hsa-miR-4284, hsa-miR-4313, hsa-miR-4433a-3p, hsa-miR-4435, hsa-miR-4455,
hsa-miR-4465, hsa-miR-4466, hsa-miR-4478, hsa-miR-4486, hsa-miR-4493, hsa-miR-449b-3p, hsa-miR-4505, hsa-miR-4508, hsa-miR-450a-1-3p, hsa-miR-4514, hsa-miR-4537, hsa-miR-455-3p, hsa-miR-4635, hsa-miR-4645-5p, hsa-miR-4649-3p, hsa-miR-4673, hsa-miR-4683, hsa-miR-4692, hsa-miR-4695-5p, hsa-miR-4699-5p, hsa-miR-4701-5p, hsa-miR-4706, hsa-miR-4709-3p, hsa-miR-4714-3p, hsa-miR-4716-5p,
hsa-miR-4723-5p, hsa-miR-4728-5p, hsa-miR-4732-3p, hsa-miR-4749-5p, hsa-miR-4753-3p, hsa-miR-4755-3p, hsa-miR-4760-3p, hsa-miR-4778-3p, hsa-miR-4781-3p, hsa-miR-4786-3p, hsa-miR-4786-5p, hsa-miR-4796-3p, hsa-miR-485-5p, hsa-miR-486-3p, hsa-miR-498-5p, hsa-miR-5089-5p, hsa-miR-513a-5p, hsa-miR-518a-3p, hsa-miR-518b, hsa-miR-518c-3p, hsa-miR-518d-3p, hsa-miR-518e-3p, hsa-miR-518f-3p, hsa-miR-519d-3p, hsa-miR-520d-5p,
hsa-miR-524-5p, hsa-miR-526b-3p, hsa-miR-548ae-3p, hsa-miR-548ah-3p, hsa-miR-548aj-3p, hsa-miR-548am-3p, hsa-miR-548aq-3p, hsa-miR-548j-3p, hsa-miR-548s, hsa-miR-548x-3p, hsa-miR-5571-5p, hsa-miR-5580-5p, hsa-miR-5582-3p, hsa-miR-5682, hsa-miR-5698, hsa-miR-570-3p, hsa-miR-5787, hsa-miR-588, hsa-miR-605-3p, hsa-miR-6086, hsa-miR-6126, hsa-miR-6131, hsa-miR-619-5p, hsa-miR-6499-3p, hsa-miR-650,
hsa-miR-6502-3p, hsa-miR-6506-5p, hsa-miR-6511a-5p, hsa-miR-6513-3p, hsa-miR-6513-5p, hsa-miR-6516-5p, hsa-miR-658, hsa-miR-665, hsa-miR-675-5p, hsa-miR-6751-3p, hsa-miR-6753-5p, hsa-miR-6756-3p, hsa-miR-6761-5p, hsa-miR-6765-5p, hsa-miR-6779-5p, hsa-miR-6780a-3p, hsa-miR-6780a-5p, hsa-miR-6785-5p, hsa-miR-6788-5p, hsa-miR-6795-5p, hsa-miR-6799-5p, hsa-miR-6807-5p, hsa-miR-6808-5p, hsa-miR-6809-3p, hsa-miR-6825-5p,
hsa-miR-6840-3p, hsa-miR-6859-5p, hsa-miR-6870-5p, hsa-miR-6871-3p, hsa-miR-6872-3p, hsa-miR-6875-3p, hsa-miR-6881-3p, hsa-miR-6883-5p, hsa-miR-6884-5p, hsa-miR-6885-3p, hsa-miR-6887-5p, hsa-miR-6888-5p, hsa-miR-6893-5p, hsa-miR-7106-5p, hsa-miR-7111-3p, hsa-miR-7111-5p, hsa-miR-7112-5p, hsa-miR-7158-3p, hsa-miR-7160-5p, hsa-miR-744-5p, hsa-miR-766-5p, hsa-miR-767-5p, hsa-miR-7977, hsa-miR-877-3p, hsa-miR-887-5p,
hsa-miR-93-3p, hsa-miR-93-5p, hsa-miR-940, hsa-miR-98-5p, hsa-miR-99a-5p, hsa-miR-99b-5p
